melatonin binding
Saccharomyces cerevisiae S288C, Gene Ontology annotations

Binding to melatonin.

Identifier: GO:1904408
Parent terms: is a binding
Aspect: molecular function
Evidence codes: IDA direct assay; IEA electronic annotation

Genes annotated directly (10):
- ADH1 (alcohol dehydrogenase ADH1): enables, IDA PMID:31708896
- ENO1 (phosphopyruvate hydratase ENO1): enables, IDA PMID:31708896
- ENO2 (phosphopyruvate hydratase ENO2): enables, IDA PMID:31708896
- FBA1 (fructose-bisphosphate aldolase FBA1): enables, IDA PMID:31708896
- PYK2 (pyruvate kinase PYK2): enables, IDA PMID:31708896
- TDH1 (glyceraldehyde-3-phosphate dehydrogenase (phosphorylating) TDH1): enables, IDA PMID:31708896; IEA
- TDH2 (glyceraldehyde-3-phosphate dehydrogenase (phosphorylating) TDH2): enables, IDA PMID:31708896; IEA
- TDH3 (glyceraldehyde-3-phosphate dehydrogenase (phosphorylating) TDH3): enables, IDA PMID:31708896; IEA
- TEF1 (translation elongation factor EF-1 alpha): enables, IDA PMID:31708896
- TEF2 (translation elongation factor EF-1 alpha): enables, IDA PMID:31708896
